Organism: Aspergillus nidulans FGSC A4
Source: Gene Ontology annotations
Aspect: cellular component
Evidence codes: IBA biological aspect of ancestor

Genes annotated directly (2):
- cch1: part of, IBA
- ANIA_05167 (vWFA and PH domain-containing RING finger protein): part of, IBA

GO term: voltage-gated calcium channel complex
A protein complex that forms a transmembrane channel through which calcium ions may pass in response to changes in membrane potential.
Identifier: GO:0005891
Synonyms: voltage gated calcium channel complex; voltage-dependent calcium channel complex; voltage-sensitive calcium channel complex
Parent terms: is a calcium channel complex; is a plasma membrane protein complex
